# skin disease

Organism: Rattus norvegicus
Source: Alliance of Genome Resources disease annotations
Further genes annotated only to more specific terms: 1440
Evidence codes: IEA electronic annotation; IEP expression pattern

An integumentary system disease that is located in skin.

Associated genes (27):
- Pgm2l1 (phosphoglucomutase 2-like 1): implicated via orthology, IEA based on PGM2L1 (Hsa)
- Pomp (proteasome maturation protein): implicated via orthology, IEA based on POMP (Hsa)
- Ercc2 (ERCC excision repair 2, TFIIH core complex helicase subunit): implicated via orthology, IEA based on ERCC2 (Hsa)
- Fyn (FYN proto-oncogene, Src family tyrosine kinase): implicated via orthology, IEA based on Fyn (Mmu)
- Ngfr (nerve growth factor receptor): marker via orthology, IEA based on NGFR (Hsa)
- Tp53 (tumor protein p53): implicated via orthology, IEA based on TP53 (Hsa)
- Krt4 (keratin 4): implicated via orthology, IEA based on KRT4 (Hsa)
- Mmp9 (matrix metallopeptidase 9): marker via orthology, IEA based on MMP9 (Hsa)
- Krt13 (keratin 13): implicated via orthology, IEA based on KRT13 (Hsa)
- Hr (HR, lysine demethylase and nuclear receptor corepressor): implicated via orthology, IEA based on HR (Hsa)
- Cav1 (caveolin 1): implicated via orthology, IEA based on CAV1 (Hsa)
- Hccs (holocytochrome c synthase): implicated via orthology, IEA based on HCCS (Hsa)
- Il10 (interleukin 10): implicated via orthology, IEA based on IL10 (Hsa) | marker via orthology, IEA based on IL10 (Hsa)
- Cyld (CYLD lysine 63 deubiquitinase): implicated via orthology, IEA based on CYLD (Hsa)
- Fgfr2 (fibroblast growth factor receptor 2): implicated via orthology, IEA based on FGFR2 (Hsa)
- Igf1 (insulin-like growth factor 1): implicated via orthology, IEA based on IGF1 (Hsa)
- Fermt1 (FERM domain containing kindlin 1): implicated via orthology, IEA based on FERMT1 (Hsa)
- Ccl7 (C-C motif chemokine ligand 7): marker, IEP PMID:19131226
- Cxcl10 (C-X-C motif chemokine ligand 10): marker via orthology, IEA based on CXCL10 (Hsa)
- Tnf (tumor necrosis factor): marker via orthology, IEA based on TNF (Hsa) | implicated via orthology, IEA based on TNF (Hsa)
- Actb (actin, beta): implicated via orthology, IEA based on ACTB (Hsa)
- Pkp1 (plakophilin 1): implicated via orthology, IEA based on PKP1 (Hsa)
- Sod2 (superoxide dismutase 2): implicated via orthology, IEA based on SOD2 (Hsa)
- Rasa1 (RAS p21 protein activator 1): implicated via orthology, IEA based on RASA1 (Hsa)
- Loricrin (loricrin cornified envelope precursor protein): implicated via orthology, IEA based on LORICRIN (Hsa)
- Mmp2 (matrix metallopeptidase 2): marker via orthology, IEA based on MMP2 (Hsa)
- Cyld-ps1 (CYLD lysine 63 deubiquitinase, pseudogene 1): implicated via orthology, IEA based on CYLD (Hsa)

Identifier: DOID:37
Synonyms: dermatoses; dermatosis; genodermatosis; skin and subcutaneous tissue disease; skin diseases; skin disorder
Parent terms: is a sensory system disease; is a integumentary system disease; is a Skin and Connective Tissue Diseases
Child terms with annotated genes: cutaneous lupus erythematosus (11); exanthem (3); Birt-Hogg-Dube syndrome (2); tyrosinemia type II (1); multiple cutaneous and mucosal venous malformations (1); autoimmune disease of skin and connective tissue (155); epidermal nevus (6); C syndrome (1); Frank-Ter Haar syndrome (1); pigmentation disease (137); dermatomyositis (44); filariasis (3); allergic cutaneous vasculitis (1); granulomatosis with polyangiitis (10); sweat gland disease (24); keratosis (129); dermatitis (213); facial dermatosis (2); scalp dermatosis (8); lipomatosis (11); photosensitivity disease (24); breast disease (567); mastocytosis (4); nail disease (34); hair disease (156); eyelid disease (73); localized scleroderma (7); chronic ulcer of skin (13); rosacea (2); Infectious Skin Diseases (135); Acneiform Eruptions (10); Skin Abnormalities (297); Metabolic Skin Diseases (31); Eczematous Skin Diseases (128); Skin Neoplasms (129); Erythema (39); Genetic Skin Diseases (584); Papulosquamous Skin Diseases (119); sebaceous gland disease (15); vascular skin disease (139)
